# negative regulation of cell migration involved in sprouting angiogenesis (GO:0090051)

Organism: Rattus norvegicus
Source: miEAA, GO Annotations mature

microRNAs (1):
rno-miR-15b-5p
